high-density lipoprotein particle remodeling
Xenopus laevis, Gene Ontology annotations

The acquisition, loss or modification of a protein or lipid within a high-density lipoprotein particle, including the hydrolysis of triglyceride by hepatic lipase, with the subsequent loss of free fatty acid, and the transfer of cholesterol esters from LDL to a triglyceride-rich lipoprotein particle by cholesteryl ester transfer protein (CETP), with the simultaneous transfer of triglyceride to LDL.

Identifier: GO:0034375
Synonyms: HDL remodeling; HDL remodelling; high-density lipoprotein particle remodelling
Parent terms: is a plasma lipoprotein particle remodeling
Aspect: biological process
Evidence codes: IEA electronic annotation

Genes annotated directly (1):
- cetp.L (cholesteryl ester transfer protein L homeolog): acts upstream of or within, IEA
